Factor: MCM5 (minichromosome maintenance complex component 5)
Species: Homo sapiens
Database: GTRD 20.06
Method: at least one ChIP-seq meta-cluster of the factor in the promoter, -1000 to +100 bp from the transcription start site

Bound genes (8):
- COL24A1 (collagen type XXIV alpha 1 chain)
- CTTNBP2 (cortactin binding protein 2)
- HAPLN4 (hyaluronan and proteoglycan link protein 4)
- LINC01022 (long independently transcribed non-coding RNA 1022)
- PAPLN (papilin, proteoglycan like sulfated glycoprotein)
- TBC1D3P6 (TBC1 domain family member 3 pseudogene 6)
- TMEM123 (transmembrane protein 123)
- VANGL1 (VANGL planar cell polarity protein 1)
